positive regulation of cardiac muscle cell apoptotic process
Gallus gallus, Gene Ontology annotations

Any process that increases the rate or extent of cardiac cell apoptotic process, a form of programmed cell death induced by external or internal signals that trigger the activity of proteolytic caspases whose actions dismantle a cardiac muscle cell and result in its death.

Identifier: GO:0010666
Parent terms: is a positive regulation of striated muscle cell apoptotic process; is a regulation of cardiac muscle cell apoptotic process
Regulates: positively regulates cardiac muscle cell apoptotic process
Aspect: biological process
Evidence codes: IEA electronic annotation

Genes annotated directly (2):
- A0A8V0YDX3: involved in, IEA
- ADRB1 (adrenoceptor beta 1): involved in, IEA
